Situs inversus
Homo sapiens, Enrichr library Rare Diseases AutoRIF ARCHS4 Predictions

Set type: genes associated with a disease
Resource: https://amp.pharm.mssm.edu/geneshot/

Genes (200):
DNAH11, UBXN10, DYDC2, CFAP57, CFAP141, CDHR3, AGBL2, CFAP206, EFHC1, CYP4B1, TIPE1, CFAP44, DZIP1L, WFDC6, MS4A8, BBOF1, SPAG8, ERICH3, ZBBX, ANKRD66, CFAP184, TSPAN1, CAPSL, ODAD4, MORN5,
CYP2F1, DNAAF3, RSPH1, CFAP276, LRRC23, CCDC78, LRRC71, NWD1, LOC102723475, DNAAF8, TEKT1, CABCOCO1, SPEF1, SPATA18, SAXO2, STOML3, AK8, TPPP3, DRC9, CRACDL, C7orf57, GSTA2, MAP3K19, TMEM231, CFAP126,
ODAD1, WFDC2, DNAH2, FHAD1, DRC7, DNAH9, CFAP52, CCDC17, DNAH12, EFHB, DNAI2, SPAG17, DNALI1, CFAP91, CFAP77, LRRC46, DRC3, SLC44A4, CCDC40, AQP5, CFAP221, CLIC6, ADH7, SPA17, CFAP100,
CCDC190, CCDC60, PLEKHG7, LRRC10B, ARMC3, MUC20, CCDC187, KIF19, RIBC1, CR392000.1, PRR29, TSNAXIP1, TUBA4B, APOBEC4, ODAD3, ROPN1L, CROCC2, MAPK15, RSPH4A, CAPN9, NEK10, FRMPD2, DYNLRB2, FANK1, TMEM190,
NHLRC4, CFAP157, IFT140, LRRC43, SRD5A2, BPIFB1, DNAJA4, RP1, RP11-467J12.4, DHRS9, DNAI1, DNAH10, CELSR1, TTC29, CFAP90, PRDX5, CFAP65, PIERCE1, CHST9, CFAP53, BAIAP3, DCDC2B, DNAH7, DNAH5, VWA3B,
SNTN, CIMIP1, CCDC33, CFAP45, TOGARAM2, SLC22A4, CDHR4, CXCL17, ZMYND10, PPIL6, DNAH6, WDR38, CYP2B7P, SCGB3A1, CFAP144, CFAP73, TEKT4, CROCC, CCDC146, CD164L2, FAM81B, CIBAR2, TTC21A, IFT172, AK7,
DTHD1, MSMB, SLPI, FAM216B, C11orf16, CACNG6, DNAAF1, ABCA13, GAS2L2, CETN2, AGR3, MARCHF10, SPAG6, HYDIN, DNAH3, VWA3A, TEKT2, CLXN, PLEKHS1, ECRG4, DRC1, C11orf97, CFAP70, C1orf87, GSTA1,
CFAP263, ALDH3B1, FOXJ1, DNAI3, SCGB1A1, MUC15, CAPS, ADGB, CFAP43, TTLL9, ODAD2, CFAP46, CIMIP2B, SAXO4, CNGA4, SPEF2, LDLRAD1, CDS1, TSPAN19, ATP2C2, ECT2L, ELF3, HOATZ, CIMAP3, DUOX1
